GO term: SCF complex assembly
Species: Candidozyma auris
Database: Gene Ontology annotations
Description: The aggregation, arrangement and bonding together of a set of components to form the SKP1-Cullin/Cdc53-F-box protein ubiquitin ligase (SCF) complex.
Identifier: GO:0010265
Parent terms: is a protein-containing complex assembly
Aspect: biological process
Evidence codes: IEA electronic annotation

Genes annotated directly (1):
- B9J08_001754: acts upstream of or within, IEA
